# placed

Organism: Homo sapiens
Source: Harmonizome dataset GeneRIF Biological Term Annotations
Set type: biological term
Association: gene-biological term associations from literature-supported statements describing functions of genes
Measurement: association by literature curation

Genes (30):
COCH, HINT3, OTX2, RELA, PRKN, RIGI, VWA1, PRKCA, TACR1, CSF3R, MYL2, ESR1, DHFR, AGO1, PLN, HTR4, APEX1, SQSTM1, RELN, CYP4F3, TRAF6, NTF3, HSD17B1, KCNH2, IKBKB,
PLA2G6, GSK3B, VCAN, GSK3A, NPHS2
